# morphogenesis of a branching structure

Organism: Xenopus tropicalis
Source: Gene Ontology annotations
Aspect: biological process
Evidence codes: IBA biological aspect of ancestor; ISS sequence or structural similarity

The process in which the anatomical structures of branches are generated and organized. A branch is a division or offshoot from a main stem. Examples in animals would include blood vessels, nerves, lymphatics and other endothelial or epithelial tubes.

Genes annotated directly (2):
- tcf21 (transcription factor 21): acts upstream of or within, ISS
- ermn (ermin): involved in, IBA

Further genes annotated to more specific terms (1):
btbd7

Identifier: GO:0001763
Synonyms: branching morphogenesis
Parent terms: is a anatomical structure morphogenesis; is a multicellular organismal process
Child terms with annotated genes: morphogenesis of a branching epithelium (2)
